rectum cancer
Homo sapiens, Alliance of Genome Resources disease annotations

A colorectal cancer that is located in the rectum.

Identifier: DOID:1993
Synonyms: cancer of rectum; carcinoma of rectum; carcinoma of the rectum; malignant neoplasm of rectum; malignant rectal tumor; malignant rectum tumor
Parent terms: is a colorectal cancer
Child terms with annotated genes: Rectum Carcinoma (6)
Evidence codes: IAGP association of genotype and phenotype; IDA direct assay; IEP expression pattern

Associated genes (12):
- XRCC5 (X-ray repair cross complementing 5): implicated, IAGP PMID:26735576
- CXCR4 (C-X-C motif chemokine receptor 4): marker, IEP PMID:24375277
- MAPK14 (mitogen-activated protein kinase 14): implicated, IAGP PMID:23859041
- CCNG2 (cyclin G2): marker, IEP PMID:27982046
- MRE11 (MRE11 double strand break repair nuclease): implicated, IAGP PMID:26735576
- MIR20A (microRNA 20a): marker, IEP PMID:30277504
- MAP3K1 (mitogen-activated protein kinase kinase kinase 1): implicated, IAGP PMID:23859041; IAGP PMID:23027623
- NBN (nibrin): implicated, IAGP PMID:26735576
- IL6 (interleukin 6): implicated, IDA PMID:28272402
- CHD4 (chromodomain helicase DNA binding protein 4): implicated, IAGP PMID:25407497
- GPX3 (glutathione peroxidase 3): implicated, IAGP PMID:22371331
- CYP24A1 (cytochrome P450 family 24 subfamily A member 1): implicated, IAGP PMID:31740231

Further genes annotated to more specific terms (6):
EEF2 KDM6A SLC7A5 STAT3 STAT4 STAT6
